microRNA set: calcium-dependent protein kinase C activity (GO:0004698)
Species: Homo sapiens
Database: miEAA, GO Annotations indirect mature

microRNAs (37):
hsa-miR-1268a hsa-miR-1268b hsa-miR-142-3p hsa-miR-150-5p hsa-miR-17-3p hsa-miR-193b-3p hsa-miR-1976 hsa-miR-203a-3p hsa-miR-214-5p hsa-miR-218-5p hsa-miR-223-3p hsa-miR-24-3p hsa-miR-3652 hsa-miR-371b-5p hsa-miR-375-3p hsa-miR-4284 hsa-miR-4430 hsa-miR-4486 hsa-miR-4505 hsa-miR-4722-3p hsa-miR-505-3p hsa-miR-5193 hsa-miR-5196-3p hsa-miR-5787 hsa-miR-585-3p
hsa-miR-647 hsa-miR-6514-3p hsa-miR-660-3p hsa-miR-6727-3p hsa-miR-6747-3p hsa-miR-6811-3p hsa-miR-6821-5p hsa-miR-6828-5p hsa-miR-6842-3p hsa-miR-6847-3p hsa-miR-7977 hsa-miR-92a-3p
